# OXSR1 (oxidative stress responsive kinase 1)

Organism: Homo sapiens
Source: KEA3, Cheng.PPI library
Content: binding partners compiled by Cheng and colleagues

Interacting proteins (13):
- BMPR1B (bone morphogenetic protein receptor type 1B)
- ELAVL1 (ELAV like RNA binding protein 1)
- FTSJ1 (FtsJ RNA 2'-O-methyltransferase 1)
- PAK1 (p21 (RAC1) activated kinase 1)
- RELL1 (RELT like 1)
- SLC12A1 (solute carrier family 12 member 1)
- SLC12A2 (solute carrier family 12 member 2)
- SLC12A6 (solute carrier family 12 member 6)
- SMURF1 (SMAD specific E3 ubiquitin protein ligase 1)
- SUMO1 (small ubiquitin like modifier 1)
- TGFBR1 (transforming growth factor beta receptor 1)
- WNK1 (WNK lysine deficient protein kinase 1)
- WNK4 (WNK lysine deficient protein kinase 4)
